microRNA set: chr9 128392618 128392708
Species: Homo sapiens
Database: miEAA, miRBase Cluster precursor

microRNAs (2):
- hsa-mir-219a-2
- hsa-mir-219b
